Organism: Mus musculus
Source: Enrichr library MGI Mammalian Phenotype 2017
Set type: genes associated with a phenotype

Genes (145):
- Abi2 (abl interactor 2)
- Adgrg1 (adhesion G protein-coupled receptor G1)
- Hap1 (huntingtin-associated protein 1)
- Apoe (apolipoprotein E)
- Arfgef2 (ARF guanine nucleotide exchange factor 2)
- Arhgap33 (Rho GTPase activating protein 33)
- Arx (aristaless related homeobox)
- Asns (asparagine synthetase)
- Atp2b2 (ATPase, Ca++ transporting, plasma membrane 2)
- Atp7a (ATPase, copper transporting, alpha polypeptide)
- Atrn (attractin)
- Basp1 (brain abundant, membrane attached signal protein 1)
- Bhlhe22 (basic helix-loop-helix family, member e22)
- Casp6 (caspase 6)
- Casp9 (caspase 9)
- Cdk5 (cyclin dependent kinase 5)
- Cdk5r1 (cyclin dependent kinase 5, regulatory subunit 1)
- Cdk5rap2 (CDK5 regulatory subunit associated protein 2)
- Cdkn1b (cyclin dependent kinase inhibitor 1B)
- Cdon (cell adhesion associated, oncogene regulated)
- Celsr3 (cadherin, EGF LAG seven-pass G-type receptor 3)
- Cep63 (centrosomal protein 63)
- Chn1 (chimerin 1)
- Chrna7 (cholinergic receptor, nicotinic, alpha polypeptide 7)
- Clcn7 (chloride channel, voltage-sensitive 7)
- Cln3 (CLN3 lysosomal/endosomal transmembrane protein, battenin)
- Cnr1 (cannabinoid receptor 1)
- Col4a1 (collagen, type IV, alpha 1)
- Cux2 (cut-like homeobox 2)
- Cxcr4 (C-X-C motif chemokine receptor 4)
- Dab1 (disabled 1)
- Dmrta2 (doublesex and mab-3 related transcription factor like family A2)
- Dock3 (dedicator of cyto-kinesis 3)
- Dscam (DS cell adhesion molecule)
- Dyrk1a (dual-specificity tyrosine phosphorylation regulated kinase 1a)
- E2f5 (E2F transcription factor 5)
- Egfr (epidermal growth factor receptor)
- Emx2 (empty spiracles homeobox 2)
- Fezf2 (Fez family zinc finger 2)
- Fgf2 (fibroblast growth factor 2)
- Foxc1 (forkhead box C1)
- Foxg1 (forkhead box G1)
- Frs2 (fibroblast growth factor receptor substrate 2)
- Gap43 (growth associated protein 43)
- Gdf7 (growth differentiation factor 7)
- Gli3 (GLI-Kruppel family member GLI3)
- Cycs (cytochrome c, somatic)
- Gpt2 (glutamic pyruvate transaminase (alanine aminotransferase) 2)
- Hgsnat (heparan-alpha-glucosaminide N-acetyltransferase)
- Hsd17b2 (hydroxysteroid (17-beta) dehydrogenase 2)
- Hsd17b7 (hydroxysteroid (17-beta) dehydrogenase 7)
- Hspa5 (heat shock protein family A (Hsp70) member 5)
- Htt (huntingtin)
- Igf2bp1 (insulin-like growth factor 2 mRNA binding protein 1)
- Ireb2 (iron responsive element binding protein 2)
- Itga6 (integrin alpha 6)
- Itpr3 (inositol 1,4,5-triphosphate receptor 3)
- Jam3 (junction adhesion molecule 3)
- Kat6b (K(lysine) acetyltransferase 6B)
- Kcna1 (potassium voltage-gated channel, shaker-related subfamily, member 1)
- Kif14 (kinesin family member 14)
- Kif20b (kinesin family member 20B)
- Klf7 (Kruppel-like transcription factor 7 (ubiquitous))
- Lamc1 (laminin, gamma 1)
- Lhx2 (LIM homeobox protein 2)
- Lhx6 (LIM homeobox protein 6)
- Llgl1 (LLGL1 scribble cell polarity complex component)
- Lmnb2 (lamin B2)
- Lmo4 (LIM domain only 4)
- Lmx1b (LIM homeobox transcription factor 1 beta)
- Lrp8 (low density lipoprotein receptor-related protein 8, apolipoprotein e receptor)
- Man2b1 (mannosidase 2, alpha B1)
- Maoa (monoamine oxidase A)
- Map1b (microtubule-associated protein 1B)
- Map3k12 (mitogen-activated protein kinase kinase kinase 12)
- Mapk8ip3 (mitogen-activated protein kinase 8 interacting protein 3)
- Marcks (myristoylated alanine rich protein kinase C substrate)
- Mboat7 (membrane bound O-acyltransferase domain containing 7)
- Mecp2 (methyl CpG binding protein 2)
- Mks1 (MKS transition zone complex subunit 1)
- Msi1 (musashi RNA-binding protein 1)
- Myh10 (myosin, heavy polypeptide 10, non-muscle)
- Naglu (alpha-N-acetylglucosaminidase (Sanfilippo disease IIIB))
- Napa (N-ethylmaleimide sensitive fusion protein attachment protein alpha)
- Nde1 (nudE neurodevelopment protein 1)
- Nefl (neurofilament, light polypeptide)
- Nfix (nuclear factor I/X)
- Npc1 (NPC intracellular cholesterol transporter 1)
- Nr2f1 (nuclear receptor subfamily 2, group F, member 1)
- Nrdc (nardilysin convertase)
- Ntrk2 (neurotrophic tyrosine kinase, receptor, type 2)
- Otx1 (orthodenticle homeobox 1)
- Otx2 (orthodenticle homeobox 2)
- Pah (phenylalanine hydroxylase)
- PCDHA
- Pex13 (peroxisomal biogenesis factor 13)
- Pex5 (peroxisomal biogenesis factor 5)
- Pex7 (peroxisomal biogenesis factor 7)
- Pink1 (PTEN induced putative kinase 1)
- Plaur (plasminogen activator, urokinase receptor)
- Pomgnt1 (protein O-linked mannose beta 1,2-N-acetylglucosaminyltransferase)
- Pomgnt2 (protein O-linked mannose beta 1,4-N-acetylglucosaminyltransferase 2)
- Pou3f3 (POU domain, class 3, transcription factor 3)
- Ppargc1a (peroxisome proliferative activated receptor, gamma, coactivator 1 alpha)
- Ppt1 (palmitoyl-protein thioesterase 1)
- Ppt2 (palmitoyl-protein thioesterase 2)
- Prkab1 (protein kinase, AMP-activated, beta 1 non-catalytic subunit)
- Prnp (prion protein)
- Psen1 (presenilin 1)
- Rdh10 (retinol dehydrogenase 10 (all-trans))
- Reln (reelin)
- Rps7 (ribosomal protein S7)
- Sema3a (sema domain, immunoglobulin domain (Ig), short basic domain, secreted, (semaphorin) 3A)
- Slc20a2 (solute carrier family 20, member 2)
- Smarca1 (SNF2 related chromatin remodeling ATPase 1)
- Smpd1 (sphingomyelin phosphodiesterase 1, acid lysosomal)
- Snap25 (synaptosomal-associated protein 25)
- Socs7 (suppressor of cytokine signaling 7)
- Sod2 (superoxide dismutase 2, mitochondrial)
- Sorcs2 (sortilin-related VPS10 domain containing receptor 2)
- Sox11 (SRY (sex determining region Y)-box 11)
- Sox2 (SRY (sex determining region Y)-box 2)
- Ss18l1 (SS18, nBAF chromatin remodeling complex subunit like 1)
- Stambp (STAM binding protein)
- Stxbp3 (syntaxin binding protein 3)
- Suz12 (SUZ12 polycomb repressive complex 2 subunit)
- Tnf (tumor necrosis factor)
- TP53BP2
- Trp73 (transformation related protein 73)
- Tuba1a (tubulin, alpha 1A)
- Tubb2b (tubulin, beta 2B class IIB)
- Ube3a (ubiquitin protein ligase E3A)
- Uchl5 (ubiquitin carboxyl-terminal esterase L5)
- Usp18 (ubiquitin specific peptidase 18)
- Usp22 (ubiquitin specific peptidase 22)
- Vac14 (Vac14 homolog (S. cerevisiae))
- Wasf1 (WASP family, member 1)
- Wdfy3 (WD repeat and FYVE domain containing 3)
- Xrcc4 (X-ray repair complementing 4)
- Ywhae (tyrosine 3-monooxygenase/tryptophan 5-monooxygenase activation protein, epsilon polypeptide)
- Zdhhc13 (zinc finger, DHHC domain containing 13)
- Zdhhc17 (zinc finger, DHHC domain containing 17)
- Zic2 (zinc finger protein of the cerebellum 2)
- Zic3 (zinc finger protein of the cerebellum 3)
- Zic5 (zinc finger protein of the cerebellum 5)

Gene list: MP:0000788 abnormal cerebral cortex morphology
